positive regulation of neuroblast proliferation
Canis lupus familiaris, Gene Ontology annotations

Any process that activates or increases the rate of neuroblast proliferation.

Identifier: GO:0002052
Synonyms: up regulation of neuroblast proliferation; up-regulation of neuroblast proliferation; upregulation of neuroblast proliferation
Parent terms: is a positive regulation of neurogenesis; is a regulation of neuroblast proliferation; is a positive regulation of neural precursor cell proliferation
Regulates: positively regulates neuroblast proliferation
Aspect: biological process
Evidence codes: IBA biological aspect of ancestor; IEA electronic annotation; ISS sequence or structural similarity

Genes annotated directly (2):
- CTNNB1 (catenin beta 1): involved in, IEA; ISS
- DCT (dopachrome tautomerase): involved in, IBA; IEA

Genes annotated directly: involved in, IEA (11):
ACAN, BCAN, DISC1, FZD3, HAPLN1, HAPLN2, HAPLN4, KDM1A, NCAN, SMARCD3, VCAN
